Organism: Homo sapiens
Source: Harmonizome dataset COSMIC Cell Line Gene CNV Profiles
Set type: cell line
Association: gene-cell line associations by copy number variation of gene across cell lines
Measurement: copy number variation by microarray

High copy number (162):
MIR5700, TMCC3, PLXNC1, KCNA5, RHNO1, SLC6A12, NRIP2, SLC6A13, LOC100507424, ITFG2, KCNA6, LOC574538, CACNA1C-AS1, LOC283440, IQSEC3, FOXM1, FKBP4, KCNA1, AKAP3, H2AJ, NDUFA9, GALNT8, TSPAN9, TULP3, H4C16,
TEAD4, WBP11, DYRK4, MGP, FERRY3, RERG, CCDC77, ERP27, RAD51AP1, C12orf60, PDE6H, SMCO3, ARHGDIB, GRIN2B, ART4, FGF6, FGF23, KDM5A, CACNA1C-IT3, STRAP, SKP1P2, EPS8, PTPRO, WNK1, RAD52,
SLC15A5, LMO3, DERA, CACNA1C-AS4, CCND2, TIGAR, LINC00942, WNT5B, MIR3649, FBXL14, LINC00940, CACNA1C, ADIPOR2, DCP1B, CACNA2D4, LRTM2, PPFIA2, GUCY2C, PLBD1, PRMT8, ATF7IP, NINJ2, LOC100049716, PARP11, B4GALNT3,
MGST1, RERGL, MIR3974, PLCZ1, CAPZA3, PIK3C2G, SLCO1C1, ALG10, AEBP2, LOC100506393, PDE3A, PLEKHA5, ERC1, SLCO1B3, FGD4, SLCO1B7, SLCO1B1, IAPP, RNU6-78P, PYROXD1, RESF1, GOLT1B, H3-5, RECQL, SLCO1A2,
ETFBKMT, AMN1, LDHB, DNM1L, GYS2, PKP2, SYT10, DENND5B-AS1, DENND5B, TSPAN11, BICD1, YARS2, DDX11-AS1, DDX11, SINHCAF, TMTC1, OVOS2P, LINC00941, FLJ13224, KCNJ8, SNORA75, ERGIC2, OVCH1-AS1, IPO8, OVCH1,
CAPRIN2, FAR2, ST8SIA1, CMAS, ABCC9, MRPS35, REP15, KLHL42, CCDC91, MANSC4, ETNK1, PTHLH, PPFIBP1, C2CD5, SMCO2, C12orf71, FGFR1OP2, BMAL2, MED21, TM7SF3, STK38L, INTS13, BHLHE41, MIR920, RASSF8-AS1,
RASSF8, MIR4302, SSPN, ITPR2, LINC00477, SOX5, LINC02909, BCAT1, IRAG2, DNAI7, ETFRF1, KRAS

Low copy number (6):
- MIR3156-3 (microRNA 3156-3)
- POTED (POTE ankyrin domain family member D)
- SPIN4 (spindlin family member 4)
- ANKRD20A11P (ankyrin repeat domain 20 family member A11, pseudogene)
- LIPI (lipase I)
- MACROD2 (mono-ADP ribosylhydrolase 2)

Set: PA-TU-8902
